# GOBP_PLASMA_MEMBRANE_LACTATE_TRANSPORT

Organism: Mus musculus
Source: MSigDB 2026.2.Mm, GO biological process

plasma membrane lactate transport

Members (7):
Slc25a12, Slc16a1, Myc, Slc16a7, Emb, Slc16a3, Acacb

Exact source: GO:0035879
